# superoxide dismutase activity (GO:0004784)

Organism: Mus musculus
Source: miEAA, GO Annotations indirect mature

microRNAs (10):
mmu-miR-1192 mmu-miR-1195 mmu-miR-21a-5p mmu-miR-3065-5p mmu-miR-3082-5p mmu-miR-3089-5p mmu-miR-495-3p mmu-miR-668-3p mmu-miR-713 mmu-miR-759
